# respiratory burst after phagocytosis

Organism: Bos taurus
Source: Gene Ontology annotations
Aspect: biological process
Evidence codes: ISS sequence or structural similarity

A phase of elevated metabolic activity, during which oxygen consumption increases, that occurs in neutrophils, monocytes, and macrophages shortly after phagocytosing material. An enhanced uptake of oxygen leads to the production, by an NADH dependent system, of hydrogen peroxide (H2O2), superoxide anions and hydroxyl radicals, which play a part in microbiocidal activity.

Genes annotated directly (1):
- CYBC1 (cytochrome b-245 chaperone 1): involved in, ISS

Identifier: GO:0045728
Synonyms: metabolic burst after phagocytosis; oxidative burst after phagocytosis
Parent terms: is a respiratory burst involved in defense response
